# ZNF48 (zinc finger protein 48)

Organism: Homo sapiens
Source: ChIP-Atlas target genes
Method: ChIP-seq peaks within 1 kb of the transcription start site, averaged over public experiments; at most 1,000 genes are listed

Genes ranked by mean peak score (1000):
NPAS4 IQSEC3 XKR7 FAM168A LINC02210-CRHR1 KANSL1 HTR5A IMPDH2 SHISA5 ANKHD1-EIF4EBP3 ANKHD1 IL32 NME2 CPLX2 MARK4 PDCD4 ZNF780A CAPN1 NECTIN2 DDIT4 ZNF358 DLGAP4 TPM4 MYO7A GLRA1
PRDM2 RAB37 CELSR3 FHL3 BARHL1 AASS FAF1 SNAP25 STXBP5L DAO BCL3 TBXA2R BAIAP2L2 COL6A1 C2orf42 PTPRZ1 ANK1 CHGB PDE4DIP L1CAM TNFSF9 MITD1 TRIM15 BMP1 INSM2
FGF22 BAMBI LLGL1 TRMT11 EPHA10 DTD2 FAM133B MAPK8IP2 ARL6IP1 FUT5 EBI3 SUPT7L SLC4A1AP MRPL44 GIPR PLXND1 MYH11 ZMYND8 ATP5IF1 TIPE1 GTF3C3 NDRG2 ARHGEF40 LDB1 FAM227B
DTWD1 ABCC6 PEX3 ADAT2 PDE4C A2M LRFN3 CCDC88A PLEKHA4 PLEKHM3 AAR2 HPCA CDH24 SAMD8 FAM177A1 RPL15 NKIRAS1 TRMT10A MTTP SBK3 SCAND1 RGL2 SPART REPS1 DPY19L4
ELF3 TDRD7 MTIF2 NUF2 TIGD1 EIF4E2 SCRT1 GORASP2 KDELR1 RBM45 GCFC2 PPP1R3C LHFPL5 PPP1R1B STX16 PROC FASTKD1 STX18 CIDEC TMEM242 PSMB2 NOP14 GRK4 SF3B6 FAM228B
NEU4 PSMD3 KATNA1 SLC25A21 RAPGEF6 NTSR2 VARS2 NKD1 ZC3H6 KLF5 FAM156B FAM156A PSMD14 ZDHHC11 ENO1 AP3S2 RTN4RL2 PYGB SNRPB HERPUD1 PHF3 MTF2 TSEN15 SRRM3 ZNF337
SNX2 COIL RABGGTA PTS DUSP18 DCAF10 GTPBP8 VRK2 IKZF3 HAPLN4 UNC80 SULT2B1 COPS7B DCP1A MED23 MIA2 ITGB3BP EFCAB7 CUL3 NET1 ABHD4 OLA1 HECTD1 KCNK12 PTPRN
METTL9 HDDC2 MMP24 MFF SP3 SCFD1 MNAT1 EPB41 TRIP4 NANP GTF2H2C_2 GTF2H2C TGM2 TBC1D1 TMEM14B RAD54L2 PAXBP1 FIP1L1 TGOLN2 SLC22A17 ABL1 KIAA1586 ERLEC1 ASB3 APMAP
BLOC1S5 OGDHL NOC3L SLC44A1 NREP WTAP SOD2 PAH NOL7 MRPL53 RHOB KANSL3 DDX1 PET117 KAT14 ZNF71 CDK5RAP1 MRPL40 HIRA ZNF254 NHLRC1 ANKEF1 RBM28 GAL3ST1 TM7SF3
SERINC1 POLR1H PKIB C17orf75 CCDC92B NSFL1C DHCR24 DEF6 TEFM AGPAT1 WDR74 USPL1 HMGB1 MARCHF4 CCNC MOB4 CTNNB1 THOC1 TACO1 H4C12 ANKAR TMEM41A MIPOL1 NCOA5 ZNF579
PCK2 NME1-NME2 NME1 GDAP1L1 RPS15 TSFM POLR2J3 SNRPB2 PGBD5 SLC2A11 CA14 SLC39A3 H4C15 H4C14 NAA20 PELO ITGA1 GTF2H2 AURKAIP1 IRF9 H1-4 HEMK2 SLC2A4 CES1 RPL5
POLR2C USP54 TRDMT1 DRG2 FERMT1 H1-2 RSPH3 LDAH FRA10AC1 CREBL2 PTPRF KIAA1755 ZSCAN26 INTS12 GSTCD SLC24A1 INTS14 NPFFR1 MMAA LRRC59 LRRC37A3 DDX18 YTHDC2 MTRNR2L2 DHRS4L2
SAR1B CYB5R4 FSIP2 CDC73 FITM2 DENND2B PURA PSMF1 SLC7A6OS PRMT7 GOT2 SEMA6C OPA1 HES3 ANKRD26 AJUBA ZNF451 ROMO1 NFS1 SNX5 MGME1 MZF1 USP30 SRP54 H4C11
SLC35A3 WDR36 PRMT5 CFL2 ZNF770 IPO4 RNF146 CPPED1 STEAP2 SLC35F5 ATAD2B SH3RF1 STAT1 VSNL1 TMA16 TEP1 ELF2 ZNF91 DYNLT2 ERMARD LATS1 HEATR5A CCNL1 AKAP19 MRPL39
FOXQ1 EXOC2 RMDN2 FBXO8 CEP44 PNPT1 TARS3 ANKRD36 ZSCAN9 VTA1 NMBR FILIP1L MED31 C17orf100 SDF2L1 SOS1 MMD TAF1B PTEN KLLN NFE2L2 TUBB2A HOXD3 TAF12 FN1
PCID2 CUL4A SEC23A ZNF48 ZNF148 BBS5 ZBTB20 APPBP2 TTC3 HRCT1 SCRT2 MRPS31 EAPP BAG2 SCGN PEX39 NRL DCAF11 SPAG16 SCNN1G MRPL3 RPL37 SNF8 MRPL58 HECW2
TTLL4 CUL9 KLHDC10 ZSCAN12 ZNF518A TXNDC9 TNIP1 THUMPD1 EIF5B COPS8 COMMD2 CEP350 TBX3 SLCO4C1 MOGAT3 TMEM106B PCCA GNAL TMEM87B VIL1 LEMD3 ZMPSTE24 MTRNR2L8 FBXW2 ACSL3
SVOP DSTYK B3GNT8 IFT56 PPIH UFL1 TBC1D19 POLR1B NUP54 CHRNB2 MPHOSPH6 DSP NAGK LTBR FOXJ3 RNF130 PDE11A STMN3 PPP1CB AARS2 EPM2A FAM53C CDC25C SF3A3 LTBP1
NEDD9 CSTF1 AURKA HAAO FIGN PKP4 HEXB ECHDC1 XTBD1 CD274 TMEM230 SLX9 ZNF609 SPACA6 TSN MTX2 SLC71A2 GTPBP10 PALB2 ERCC6L2 DCTN5 UGGT1 OTUD7B NPPB NDUFAF5
ESF1 SLC12A5 COG3 ANKRD36C CPE VPS29 RAD9B SENP6 MTLN POLR3E ZC3H12D TMEM68 TGS1 PDCD6 MDP1 ARID1A ACYP2 CCAR2 BICD1 TUBGCP3 PIGF NDFIP2 JAGN1 CRIPT MRPL21
IGHMBP2 SUPT3H RNF115 POLR3C CCN2 LIMS1 ZNF843 VAMP5 SMIM8 PRKRA PJVK ZKSCAN2 TMX4 NDUFS3 KBTBD4 FAM13B EFCAB13 ZEB1 LMCD1 DNMT3A DARS1 CCZ1B SEC23B FAM162A MIX23
SMIM26 SMAD5 GTF2B C6orf89 TOB2 TMEM170A PSME3 ANKRD40 POFUT3 DNAJC10 SMIM13 TDG S1PR5 PREPL GOSR2 CAMKMT SNX1 RRM2B PYROXD1 CMTR2 UIMC1 RALGAPA1 MSANTD2 BBX PPM1H
SCNN1A PCTP EIF2D DSTN BFSP1 AGK NABP1 ATP5MC3 UNC50 COA5 CDH15 TATDN3 RGPD6 RGPD5 RBM8A NSL1 FGFBP3 CPNE4 POLE4 LCORL CLTC JMJD1C TSPAN10 NPLOC4 SLC71A3P
GPCPD1 SIRT5 BRMS1L CALD1 SRXN1 BAZ1A TMSB10 SNAP47 JMJD4 H4C5 RNF103 PA2G4 HBQ1 G2E3 NUBP1 H4C3 HAPSTR1 TP53I3 GINS1 TOB1 RUSF1 RNF6 PDHB BTG1 ATP5F1E
ZNF391 RAD50 PHIP LNPK SNRNP200 RIOK1 PERP GPR160 GFPT1 CAGE1 RMND5A RANBP3 LTV1 NCOA3 IL18R1 COPS6 CCDC83 SERPINB1 CCDC97 SST STEAP1 KAT2B CUL7 ANKRD46 AGPS
NDUFAB1 C5orf24 RFESD NOCT LUC7L VPS16 TTC23L SAP18 RPL27 PCED1A CNPPD1 ALDH3A2 ZMYM3 RPL37A AKAIN1 SLC30A5 CERS6 TTC21B HUS1 FRG1 ZNF219 FUCA2 DR1 DNTTIP2 TIPARP
CAMK1 IL1R2 EBAG9 CPSF1 CAAP1 KCNJ10 FAM107B ASCC3 SEC62 PDE1C SPTSSA ALKBH3 RSAD1 ZFP1 SLC35H1 RUVBL1 NT5DC1 GXYLT1 FAM76B EEFSEC CEP57 TTC4 TM9SF1 SEC13 GOPC
SGF29 EEF2K TRPC4AP SMPDL3A PPA2 SRSF6 PPIP5K2 GIN1 ADK WFDC3 THUMPD2 DPH6 DNTTIP1 ACTR5 TRMU TRIM26 ANKRD17 RGPD8 PTPN14 PNKP EIF4A3 NFIX CSRNP2 RBMS1 DUS4L-BCAP29
DUS4L COG5 AFF1 MRPS2 PIERCE1 SPRYD7 SMARCAL1 RPP21 KCNH6 RFX1 POLR2M ESYT3 BRF2 ATRN WDR35 COG7 CDCA7 SS18 SSBP1 PRELID2 FZD5 TVP23B RPS7 PIGO PCNX4
DLC1 VGF STK4 TMC7 POMZP3 ITGAV R3HCC1 MFAP3 FAM114A2 DNAJC6 BMS1 TAF15 MMADHC FRMD3 DPP8 COMMD1 CCT4 PRKAB2 NPRL2 CYB561D2 CHD1L ERN1 HDAC2 ZNF648 RPS3
PDXDC1 ARFGEF2 ERCC5 SUGCT PUM2 PMS1 ORMDL1 MPLKIP PRADC1 PLS1 NCOA7 FOXA2 CCT7 SNX16 DHRS4 ATR ZNF341 SGK1 SELENOT KIZ ANO10 ABHD5 ORC2 CHRM4 METTL2A
MEIS3 CTR9 TMEM170B SH3D19 CLDN1 TRAF6 RAG1 NOTCH2NLC NHEJ1 NMI DNAH14 THAP9 SEC31A PAFAH2 DDX19B ICE2 GSTA4 OXSM NGLY1 CCDC148 TBCD PELI1 EIF1B SARAF SYP
NOL3 FBXW4 CSF3R C10orf88 THUMPD3 ATP5MC2 ZC3H12C TRMT61B PHF10 MRPS5 HINT3 GTF3C5 BRPF3 SMG8 FBXO4 EIF4A2 ARHGEF12 NDUFA12 HIBCH NPHP1 SERPINA6 EEF1AKMT2 DPP9 AGMAT NDUFS7
BICDL1 PPP2CB FAM120B ZNF217 RIPK1 NBPF1 ERBIN ERFL SLX4IP RPGRIP1 LSM2 IDH3B SEZ6 NAALAD2 STX6 POLDIP3 EEF1A1 UQCC6 AIG1 USP4 PAPSS1 CEP135 NDUFA10 PYURF PIGY
HSPE1-MOB4 HSPE1 HSPD1 HERC3 SCAMP5 H1-10 CSNK2A1 ALPL ODC1 GTF2A1 FER SMARCD2 RDH14 ELP1 CSE1L ABITRAM EIF1AD DNAJC19 BANF1 LANCL2 EXO5 ZNF714 POLR3B CPOX SALL2
LONP2 ABCC11 RCBTB2 NXF1 GMCL1 ATIC USP15 TMEM14A MET ADGRG6 XRN2 RPS15A PRKCG PPP2R2A NDUFC2-KCTD14 NDUFC2 MANBA KIF3B TMED7-TICAM2 TMED7 SRP9 GARS1 DMTN AARS1 WWOX
SLF2 RBBP6 EML6 DIS3L2 CRLS1 NUP153 IQGAP2 FDXR PTCD3 POLR1A PLSCR1 CHCHD3 AKAP9 TOP3B RPL9 RAB17 PEDS1-UBE2V1 PEDS1 NUS1 LIAS FUS N4BP2 LANCL1 H3C3 DDX19A
CPS1 CRBN ATXN2L SNX17 NOMO3 EIF2B4 RETREG2 CRYM TRIP12 FBXO36 DUS2 DDX28 UBLCP1 SLC30A6 NOMO2 KLHL9 COG2 RBM12 JRK CYP27A1 CPNE1 ZNF23 TBC1D7-LOC100130357 TBC1D7 GINS3
AMACR TAX1BP1 NFAT5 ZSCAN16 E2F6 XYLB RPL31 PSMC5 PGRMC2 MAP3K3 HADHB HADHA GTF2E2 FTSJ3 RABIF SNRPD1 SLC41A3 TSLIG3B ZNF473 VRK3 ACOX3 ZNF846 COMMD8 ATP23 H3-3B
GEMIN7 CHEK1 TSC22D4 ERRFI1 APOB SEC14L1 CITED2 TPST1 REXO4 FDX1 SLC39A5 PCNA NECAP2 KCTD18 ZBED11 DDX50 C6orf136 ZNF862 PACSIN2 NMNAT1 MANBAL LZIC GDAP1 ZFAND5 SRSF2
